microRNA set: GO0000149 snare binding
Species: Mus musculus
Database: miEAA, miRWalk GO mature

microRNAs (26):
mmu-miR-340-5p, mmu-miR-324-3p, mmu-miR-223-3p, mmu-miR-26a-5p, mmu-miR-34b-5p, mmu-miR-103-3p, mmu-miR-190a-5p, mmu-miR-107-3p, mmu-miR-362-5p, mmu-miR-29b-3p, mmu-miR-297a-5p, mmu-miR-24-3p, mmu-miR-15a-5p, mmu-miR-7b-5p, mmu-miR-425-5p, mmu-miR-301b-3p, mmu-miR-149-5p, mmu-miR-29c-3p, mmu-miR-136-5p, mmu-miR-181a-5p, mmu-miR-17-5p, mmu-miR-9-5p, mmu-miR-124-3p, mmu-miR-758-3p, mmu-miR-19b-3p,
mmu-miR-29a-3p
